# single-stranded telomeric DNA binding

Organism: Candidozyma auris
Source: Gene Ontology annotations
Aspect: molecular function
Evidence codes: IEA electronic annotation

Binding to single-stranded telomere-associated DNA.

Genes annotated directly (3):
- B9J08_004302: enables, IEA
- CJI97_004364: enables, IEA
- B9J08_004432: enables, IEA

Identifier: GO:0043047
Synonyms: telomeric ssDNA binding
Parent terms: is a telomeric repeat DNA binding; is a sequence-specific single stranded DNA binding
